Transcription factor: ZNF676 (zinc finger protein 676)
Species: Homo sapiens
Database: ChEA3 tissue library, brain
Content: genes co-expressed with the factor in samples of this tissue

Co-expressed genes (300):
SPTLC1P3, ENTR1P1, SSX8P, IMPDH1P4, MTCO3P15, DSTNP5, AC013262.1, RP11-373N24.2, RP11-185O21.1, RP6-22P16.1, RP11-483E23.4, PDHA1P1, ENPP7P7, AC084290.2, RP5-1024G6.9, RP11-38J22.2, RP11-158M2.6, MTND2P6, RP11-430H12.2, PKHD1L1, IMMP1LP3, ZNF208, HSPD1P9, RP11-46H11.2, LYPD3,
RP11-125H8.1, RP11-570J4.2, FTHL17, RP5-947P14.2, USP9YP2, ATXN3L, KRT18P25, LRRC37A6P, RP4-781L3.1, OR1S2, PSMC1P4, TSSK3, RP11-128B16.5, RP11-273P3.1, RP11-746P2.5, CICP11, DPRXP4, DPRX, RP11-301M17.2, SPATA31E1, UBE2U, PFN1P12, ZNF728, RP11-5N11.1, APOBEC1,
CCDC185, MARK2P17, PHB1P11, RP11-107C16.2, AC005094.2, EIF4EP4, RP11-688D15.2, ATP5MC1P7, OR7E163P, SLC35G6, PRELID3BP10, LACTBL1, TCP11L2, RP11-173E2.1, RPL23AP44, CYP19A1, RP11-697E2.12, ARSLP1, RP11-545M17.3, CFAP95, RP1-97D16.1, RBP5, RP11-147B8.1, AADACL2, RPL17P17,
RP11-325K19.2, RP11-381E24.4, DSTNP2, ZNF736P5Y, RP11-227H15.7, NCOR1P1, TRIM50, S1PR3, CTB-54O9.9, SLC19A4P, RP11-307F22.2, OR7A3P, OR2W5, RPL10P14, CTC-527H23.1, MRPS18AP1, AP000357.4, RP11-597D13.7, CYCSP43, SHROOM4, FRG2KP, CLUHP10, ENPP7P4, KIAA1614, ALDH6A1,
ZNF708, HCRTR2, GS1-124K5.10, PRSS46P, PIGFP1, CH507-236L23.2, CH507-338C24.2, ARHGAP42P4, RP11-481A20.10, NME8, RP3-382I10.7, FTH1P20, SRD5A3P1, SMTNL1, RP11-113A11.1, ZNF727, RP11-101E19.8, CH507-216K13.1, RP11-126O22.8, RPS15AP7, TPPP2, VN1R76P, FCGR1A, TESMIN, RORA,
RP11-513D4.1, CTD-3018O17.6, CTAGE15, C8B, RP11-177A2.5, CDC42P2, RP1-49C23.1, AC018892.9, GTF3AP2, WASHC2EP, CTD-2299I21.1, RP11-494K3.2, RP11-52I18.1, FETUB, TBCEL, AC074121.4, CALML6, OR3A2, RPL31P47, CTB-88F18.4, FMR1NB, AC016712.2, RP11-757O6.7, ZNF732, MTCYBP3,
ZNF449, RP11-674I16.1, OR13C6P, PROB1, SMOC2, CTD-2194F4.2, AF228730.8, RP11-346C16.6, GOLGA2P3Y, RP11-744H18.1, ZCCHC2, RP11-111G20.3, RP3-407E4.3, RP11-568J23.1, GPC5, PEG3, TPM3P1, RP1-62D2.4, SYT9, GSG1L, RPL14P1, FABP3P2, EML2, CXADRP2, HCRT,
IGBP1P3, RP11-775J23.2, RPL21P120, RP11-53I6.1, TERF1P2, AKR1C8, LRPPRC, DNAH6, ACTG1P4, RP11-941H19.1, GCNA, RP5-991C6.2, TXNP4, EPHA6, NSFP1, RP11-330L19.1, RP11-490D19.8, RPL21P5, PFN1P3, RP11-134L4.2, RBM27, RP11-126O22.11, ENPP7P10, DNAJC30, KCNA4,
ACVR1C, AADAT, CTC-458A3.1, ENO1P4, MAGEB18, CALCRL, CTD-2503O16.3, CWF19L2, RP11-296C13.1, SETP7, RP13-672B3.2, FAM187B, EIF4A1P4, RP11-334E6.4, POLHP1, FTH1P12, ZNF311, DMRTC1B, ZNF800, PALS2, RP4-725G10.4, SWT1, METTL15P1, KRT8P26, C20orf202,
KRT8P25, SYK, RP11-331F4.4, DCLK3, CTNNA3, ANKRD33, PHB1P4, STXBP3, XPNPEP1, DOCK10, PROC, RPL35P4, EID3, AC096949.1, VEPH1, RPS15P9, NRSN1, RPL37AP8, TRAV9-1, CDRT15P14, PLA2G7, RP11-601I15.1, RP11-351O1.3, OR4M1, BCL2L14,
RP11-632K20.6, BTF3P8, RPS26P31, RP11-295B17.6, RP6-43L17.1, PCDHA3, PRNT, PLXDC2, FAM8A6P, OLIG3, SLC1A2, CDS1, RP11-252A24.2, RP11-139E19.2, RP11-561N12.2, SPTLC1P4, RP11-251G23.2, CRYBG3, ACADSB, ATP8A1, SLC27A6, ATP8B4, RP11-730G20.2, RP11-154P18.2, RP11-864J10.2,
SERPINH1P1, CRYBA4, VCPIP1, ZNF98, RP11-126O22.10, RP3-461F17.2, PCDH9, ANKAR, TMEM253, MACROD2, DMXL2, RPL9P7, ITGA9, GIMAP2, MEIKIN, CYCSP51, AKT3, AC002310.13, ZNF850, ZNF137P, ENPP7P5, SLC7A14, LRRC7, RPS26P15, PCGF1
